# PMC4965549-10.1074 M116.733733 jbc.M116.733733-2.xlsx-miR-30 Predicted Targets-Down 48H

Organism: Homo sapiens
Source: Enrichr library Rummagene signatures
Set type: gene sets mined from supplementary tables of open-access papers
Resource: https://rummagene.com/

Labelled down (383):
CAT LIMCH1 MOV10 RPGRIP1L SPTLC2 NAALADL2 ZNF708 OXR1 NACC2 SCN3A WDR47 GXYLT1 NRK RASA1 TSPAN11 CLOCK PTPN13 LARGE1 LEPR BAHD1 ANO4 RBM3 VAV2 KATNAL1 STYX
TGFBR3 PRKACB PPP1R12A TEX2 ITGA2 RAB10 P4HA1 ASCC3 SEMA3A GPR180 TRPA1 PIEZO2 GRIN2A NTM ZDHHC21 MAP9 BAZ1A DDX60 TGFBR2 PPP2R1B HIP1 GSTM1 SAMD4A SEPTIN8 DOCK10
CHL1 TTLL7 MME SMAP2 ANLN ATP11C HCFC2 ARPC5 RNF170 NT5E WNT5B PAG1 ZNF718 PMPCB DIPK1A FAM8A1 RCOR1 GORASP2 EHBP1 ZNF732 OXTR HYCC1 DACT1 ATP7A COTL1
GJA1 SLC39A11 ZNF490 KRTAP1-1 TMEM242 DLL4 ARL4C CBLB TMEM87B CCDC186 PDE6D PML PPIP5K2 NLGN1 FAM219A NALF1 SLC41A2 PDE11A MAP7D3 ZNF726 EYA3 ANKRD52 DYNLT3 VASH1 TMTC1
UACA AGL C2CD2 NPFFR2 ADAM19 MON2 TBC1D24 AHNAK BNC2 FAM43A DDAH1 LIFR CLCN5 STX12 PLCB4 ANTXR1 STXBP1 TMOD2 TMEM181 PIK3CD ITPR1 GPR155 MAN1A2 CACHD1 MPI
SCAMP1 PKNOX1 HIVEP1 TRAPPC14 RAB3D BDKRB2 CCDC50 ATXN1 MCTP2 IL21R JAK1 PPIL2 CFDP1 CZIB PDE5A ST3GAL5 WNT5A SLC66A3 GBP3 RASGRP3 STK39 SH3PXD2A SCUBE3 TLN2 LMO7
EVI5L ADRB2 TOPBP1 VPS53 PLEKHG2 ZNF595 ZBTB18 GALNT7 CCN4 WDR7 NRBP1 CTHRC1 RAVER2 ACP2 EEPD1 GLRB SNX29 GLCE TMEM35A TP53INP2 VCL TRIM62 DCAF7 NT5DC1 DPYSL3
SSBP3 WWTR1 TP53 MTSS1 NEK1 GLUD1 TMEM168 DRP2 MARCKSL1 SOX4 TBC1D1 ACTR1A HECW1 AMOTL1 PXK CAND1 TANGO6 ATRNL1 MARCHF4 TMTC3 VIM HGSNAT SSX2IP ABR MTHFD1
PRR5L ETNK1 ZNF716 PCDH9 PGM2 FNDC3B VPS29 ZNF728 DTWD1 PHTF1 KCNMA1 CYB561 CUL4B RPP40 IL6ST STC1 GBP1 SLC36A1 SCN2A EXOC6 HEMK2 PLXNA2 KRTAP1-5 PLEKHH2 TRERF1
ENPP1 LPP RGL1 GALNT6 NREP EPN2 ZNF90 DOCK7 SNAI2 TRPS1 TUBGCP5 SIDT2 STRIP1 ATOSA KLF12 LRATD1 EXOC4 RUNX2 HS2ST1 DSEL SEC24D EGFR MED14 SYNPO2 ADAMTS9
EEF2K CACNA1C WDR1 IDH1 NIPSNAP3B SLC5A3 PSD3 COG6 GNB4 CCDC14 CAVIN2 DNAJC13 SUCLG2 HECW2 NIPSNAP3A PI4K2B TENT5C MYO1C ADGRL3 TRIM44 FBXO21 UPRT PLIN3 OLFML2A PNKD
AR MRTFB TTYH3 SNX29P2 KRTAP1-4 TIMP3 APBB2 THSD4 FGD6 ERLEC1 GALNT1 NLN AP2A1 ENC1 SLC4A7 MOB1B IQGAP1 GBP2 ATRN IFFO2 VAT1L MYO18A MYO1E APAF1 PITPNM2
SEPTIN6 PEX3 CALD1 GSTM5 TTC28 SHISAL1 LRCH2 EPB41L2 ACTN1 SYNC PDGFRB MRE11 PGM2L1 STAG2 LRRC17 MAGI2 PGM1 DLGAP4 NAV1 H6PD SSH2 IQCK SMIM14 RPAP3 SCRN3
DNAH5 GLUD2 CAMKK2 CDK6 DGKQ COL13A1 HIPK2 MICAL1 ITGA4 AFAP1L2 SANBR WDFY2 MICU3 PHLDB2 SNTB2 KIAA0513 PLXNA1 LDHA AFF3 SH3KBP1 GALNT10 TMEM26 KRTAP1-3 VPS36 BID
TACR1 EPHB2 BDNF ADAM12 ARB2A CYB5B HMCN1 EPB41L5 CAMK4 RALGPS2 ARHGEF6 RAB3B ZNF117 KIAA0040 ZCCHC24 ITGA6 PRRG1 RBM43 ELFN2 OSBPL8 DIXDC1 KLHL29 DOCK1 NUDCD3 RECK
PSTPIP2 USO1 EPHA5 DHTKD1 FKTN NEXN HEATR5A ZNF445

Study: PMC4965549
